Organism: Saccharomyces cerevisiae
Source: TFLink, small-scale evidence

Targets (6):
- CCC1 (Ccc1p): array technology/partial DNA sequence identification by hybridization,chromatin immunoprecipitation array,reverse transcription pcr,tag visualisation by enzyme assay,tag visualisation by luciferase assay [Yeastract]; PMID 12399584, 18070921, 22915593, 25368382, 22616008, 24170807
- FET3 (ferroxidase FET3): array technology/partial DNA sequence identification by hybridization,reverse transcription pcr [Yeastract]; PMID 22616008, 24170807
- GRX4 (monothiol glutaredoxin GRX4): array technology/partial DNA sequence identification by hybridization,chromatin immunoprecipitation array,chromatin immunoprecipitation assay,reverse transcription pcr,western blot [Yeastract]; PMID 12399584, 22616008, 21917924, 24170807
- PDR12 (ATP-binding cassette multidrug transporter PDR12): western blot [Yeastract]; PMID 15334557, 24170807
- RPA135 (DNA-directed RNA polymerase I core subunit RPA135): reverse transcription pcr [Yeastract]; PMID 25421713, 24170807
- TIS11 (Tis11p): tag visualisation by enzyme assay [Yeastract]; PMID 22616008, 24170807

Transcription factor: YAP5 (Yap5p)
